trunk
Danio rerio, FishEnrichr library Anatomy GeneRIF Predicted zscore

Set type: genes predicted for the term from their co-expression with genes already linked to it

Genes (32):
- akap12b (A-kinase anchoring protein 12b)
- amotl2a (angiomotin like 2a)
- apela (apelin receptor early endogenous ligand)
- bmp2b (bone morphogenetic protein 2b)
- ccnd1 (cyclin D1)
- cdx4 (caudal type homeobox 4)
- cyp26a1 (cytochrome P450 family 26 subfamily A member 1)
- ddx27 (DEAD-box helicase 27)
- dld (deltaD)
- dvl2 (dishevelled segment polarity protein 2)
- etv4 (ETS variant transcription factor 4)
- fbl (fibrillarin rRNA 2'-O-methyltransferase)
- fgf3 (fibroblast growth factor 3)
- fzd7b (frizzled class receptor 7b)
- gpc4 (glypican 4)
- hdac1 (histone deacetylase 1)
- metap2b (methionyl aminopeptidase 2b)
- mych (myelocytomatosis oncogene homolog)
- nrarpa (NOTCH regulated ankyrin repeat protein a)
- rac1a (Rac family small GTPase 1a)
- rbmx (RNA binding motif protein X-linked)
- sae1 (SUMO1 activating enzyme subunit 1)
- smarca4a (SWI/SNF related BAF chromatin remodeling complex subunit ATPase 4a)
- smo (smoothened, frizzled class receptor)
- snai1a (snail family zinc finger 1a)
- tbx16 (T-box transcription factor 16)
- tp53 (tumor protein p53)
- vangl2 (VANGL planar cell polarity protein 2)
- wls (Wnt ligand secretion mediator)
- wnt5b (wingless-type MMTV integration site family, member 5b)
- wnt8-2 (protein Wnt-8a ORF2)
- yap1 (Yes1 associated transcriptional regulator)
